Organism: Homo sapiens
Source: Alliance of Genome Resources disease annotations
Evidence codes: IAGP association of genotype and phenotype

Associated genes (1):
- VPS4B (vacuolar protein sorting 4 homolog B): implicated, IAGP

Disease: dentin dysplasia type IB
A dentin dysplasia characterized by teeth with crowns that have normal morphology and roots that are short, blunt, and malformed, resulting in tooth hypermobility and subsequent exfoliation of permanent dentition starting in the second decade that has material basis in heterozygous mutation in the VPS4B gene on chromosome 18q21.
Identifier: DOID:0070705
Synonyms: DENTIN DYSPLASIA, TYPE IB
Parent terms: is a autosomal dominant disease; is a dentin dysplasia
